SLC22A11 (Homo sapiens): relations recorded in curated interaction databases

SLC22A11 interacts with ATF1 (BioGRID) [PMID 25192599]; CAV3 (HPRD) [PMID 18985008]; FUS (BioGRID) [PMID 25192599]; HNF1A (BIND) [PMID 14988562]; NEDD4L (BioGRID) [PMID 26740304, 30453017]; NHERF1 (HPRD) [PMID 16236806]; PDZK1 (HPRD) [PMID 16236806]; RRP1B (IntAct/BioGRID) [PMID 19710015].